Organism: Caenorhabditis elegans
Source: Alliance of Genome Resources disease annotations
Evidence codes: IEA electronic annotation

Associated genes (1):
- T23B5.4 (Prokaryotic-type class I peptide chain release factors domain-containing protein): implicated via orthology, IEA based on MTRFR (Hsa)

Disease: hereditary spastic paraplegia 55
A hereditary spastic paraplegia that has material basis in mutation in the C12ORF65 gene on chromosome 12q24.
Identifier: DOID:0110807
Synonyms: autosomal recessive spastic paraplegia 55; autosomal recessive spastic paraplegia type 55; SPG55
Parent terms: is a autosomal recessive disease; is a hereditary spastic paraplegia
